Organism: Homo sapiens
Source: Enrichr library Reactome 2022
Set type: genes taking part in a curated pathway
Resource: https://reactome.org/download-data

Genes (13):
ALDH18A1, GLS2, PYCR1, OAT, PYCR3, PYCR2, RIMKLA, RIMKLB, GLUD2, KYAT1, GLUD1, GLUL, GOT2

Gene set: Glutamate And Glutamine Metabolism R-HSA-8964539
